Compound: WAY-630410
Species: Homo sapiens
Database: Probes & Drugs

Targets (19):
- RAD51 (RAD51 recombinase): biochemical pActivity 4.21
- HTT (huntingtin): biochemical pActivity 5.85
- S1PR4 (sphingosine-1-phosphate receptor 4): cellular pActivity 6.77
- NPSR1 (neuropeptide S receptor 1): biochemical pActivity 5.4
- OPRK1 (opioid receptor kappa 1): biochemical pActivity 6.13
- DNAB: biochemical pActivity 5.08
- LMGT2: biochemical pActivity 4.87
- MAPT (microtubule associated protein tau): biochemical pActivity 4.6
- FBXO3 (F-box protein 3): biochemical pActivity 4.95
- ALDH1A1 (aldehyde dehydrogenase 1 family member A1): biochemical pActivity 4.4
- MAPK1 (mitogen-activated protein kinase 1): biochemical pActivity 5.0
- AMPC: biochemical pActivity 4.35
- ALPL (alkaline phosphatase, biomineralization associated): biochemical pActivity 4.72
- SLC2A1 (solute carrier family 2 member 1): biochemical pActivity 4.8
- HT1: biochemical pActivity 4.82
- S1PR1 (sphingosine-1-phosphate receptor 1): biochemical pActivity 6.12
- RORC (RAR related orphan receptor C): biochemical pActivity 6.48
- KDM4E (lysine demethylase 4E): biochemical pActivity 4.5
- AGTR1 (angiotensin II receptor type 1): biochemical pActivity 5.75
